microRNA set: GO0002244 hemopoietic progenitor cell differentiation
Species: Homo sapiens
Database: miEAA, miRWalk GO mature

microRNAs (17):
hsa-miR-124-3p, hsa-miR-335-5p, hsa-miR-10b-5p, hsa-miR-122-5p, hsa-miR-103a-3p, hsa-miR-183-5p, hsa-miR-590-3p, hsa-miR-9-5p, hsa-miR-744-5p, hsa-miR-24-3p, hsa-miR-148b-3p, hsa-miR-562, hsa-miR-31-3p, hsa-miR-21-5p, hsa-miR-375-3p, hsa-miR-633, hsa-miR-155-5p
